# reverse cholesterol transport (GO:0043691)

Organism: Rattus norvegicus
Source: miEAA, GO Annotations indirect mature

microRNAs (3):
- rno-miR-125a-3p
- rno-miR-125a-5p
- rno-miR-455-5p
